Organism: Homo sapiens
Source: miEAA, GO Annotations indirect mature

microRNAs (5):
hsa-miR-125a-5p hsa-miR-24-3p hsa-miR-377-3p hsa-miR-9-5p hsa-miR-106b-5p

microRNA set: metanephric glomerular mesangial cell differentiation (GO:0072254)
